MLS000766263
Homo sapiens, DSigDB

Evidence: PubChem bioassay activity

Targets (21):
- IL1B (interleukin 1 beta)
- NFE2L2 (NFE2 like bZIP transcription factor 2): Potency 0.5805 uM
- NCOA3 (nuclear receptor coactivator 3)
- EIF2AK3 (eukaryotic translation initiation factor 2 alpha kinase 3)
- MITF (melanocyte inducing transcription factor)
- NCOA1 (nuclear receptor coactivator 1)
- NR2E3 (nuclear receptor subfamily 2 group E member 3): IC50 1.229 uM
- TDP1 (tyrosyl-DNA phosphodiesterase 1): Potency 0.0651 uM; Potency 0.1636 uM
- KLF5 (KLF transcription factor 5)
- S1PR4 (sphingosine-1-phosphate receptor 4)
- SAE1 (SUMO1 activating enzyme subunit 1)
- NR5A1 (nuclear receptor subfamily 5 group A member 1)
- CFTR (CF transmembrane conductance regulator)
- JAK2 (Janus kinase 2)
- UBA2 (ubiquitin like modifier activating enzyme 2)
- IDH1 (isocitrate dehydrogenase (NADP(+)) 1): Potency 1.0323 uM
- NR5A2 (nuclear receptor subfamily 5 group A member 2)
- SMAD3 (SMAD family member 3): Potency 1.1582 uM; Potency 2.2387 uM; Potency 2.3109 uM
- UBE2I (ubiquitin conjugating enzyme E2 I)
- NOD1 (nucleotide binding oligomerization domain containing 1)
- HCRTR1 (hypocretin receptor 1)
